Organism: Drosophila melanogaster
Source: Alliance of Genome Resources disease annotations
Evidence codes: IEA electronic annotation

Associated genes (1):
- CG13748 (uncharacterized protein): implicated via orthology, IEA based on SPINT2 (Hsa)

Disease: congenital secretory sodium diarrhea 3
A secretory diarrhea that has material basis in homozygous or compound heterozygous mutation in the SPINT2 gene on chromosome 19q13.
Identifier: DOID:0060781
Synonyms: congenital secretory sodium diarrhea 3, syndromic; congenital secretory sodium diarrhea 3, with or without other congenital anomalies; congenital secretory sodium diarrhoea 3; congenital secretory sodium diarrhoea 3 syndromic; congenital secretory sodium diarrhoea 3 with or without other congenital anomalies; congenital sodium diarrhea
Parent terms: is a secretory diarrhea; is a autosomal recessive disease; is a congenital diarrhea; is a inherited metabolic disorder; is a Multiple Abnormalities
